Organism: Homo sapiens
Source: Harmonizome dataset GO Biological Process Annotations 2015
Set type: biological process

Genes (30):
SORL1, FAS, PEX5, CCK, AIM2, TMC8, SNX9, HRK, PMAIP1, TP53, CRBN, INS, BID, PEX14, CLU, SH3GLB1, OPRD1, MMP1, IDE, BIK, BCL2L11, SRC, MIEF2, BMF, MMP3,
JCHAIN, RACK1, BAX, H3-4, DNM1L

Gene list: regulation of protein oligomerization
Any process that modulates the frequency, rate or extent of protein oligomerization. (Gene Ontology, GO_0032459)
Link: http://amigo.geneontology.org/amigo/term/GO:0032459
